# ZNF627 (zinc finger protein 627)

Organism: Homo sapiens
Source: ChEA3 tissue library, breast
Content: genes co-expressed with the factor in samples of this tissue

Co-expressed genes (300):
ZNF572, TLK2, DHX40, ZFP1, APPBP2, NRAS, SIKE1, ZNF12, RPS6KB1, SPOPL, TRIQK, SMG8, ZNF510, ZDHHC20, ZNF443, INTS2, TRIM37, PRELID3B, EPB41L5, RNF139, MED13, RBAK, TOP2B, DDX6, SP3,
ZFP62, ZNF823, HEATR6, CSDE1, PPM1D, USP32, HMGN1, ZNF564, NBN, ZBTB6, BCAS2, CAND1, ZNF845, BAGE2, MREG, ZNF254, TUBD1, ZNF322, SPTSSB, ZNF217, INPP4B, EIF4B, DPY19L4, B3GALNT1, MATR3,
PPP6R3, RP11-382A20.3, SOCS4, CEP15, PLEKHF2, HENMT1, ZNF75D, ARHGAP12, NCOA3, NMD3, ATMIN, SACK1B, BRIP1, ZNF433, ZNF410, CLTC, PDIK1L, PSMD6, SIX4, LMBR1, KDM5B, MIER3, TBK1, RPE, ZNF140,
AP4E1, SLC25A24, UBE4A, HECTD1, COIL, FAM106DP, ZBTB1, CHD6, MB21D2, SNX4, GNA13, ZNF14, CMTR2, THOC7, CCNT1, NRCAM, MAP4K3, ZNF138, DMRTA1, NRIP1, ZNF624, ZNF287, ZMYM2, SLC35A1, PRMT6,
ASB7, SCAF8, RAB22A, FAM171B, C3orf38, RBM12B, ANKRD18EP, DCDC2, SKA2, SYTL2, TRPM7, CCDC117, ZNF761, GPHRB, GAPVD1, SYTL5, BRWD1, ISOC1, ZNF146, MAP10, PEX13, ZFP90, ADAMTS19, TADA1, ZNF484,
NOL11, PPP1R15B, ATP9A, TATDN1, IREB2, STYX, ZBTB11, CSTF1, H3C6, OSGIN2, TYW2, ARPP19, DCP2, DHX9, BOD1, HIPK1, CPNE3, ERCC6L2, INTS8, DSCAM, TPTE, GSKIP, RP3-382I10.7, ZBTB33, PFDN4,
ZNF184, TMEM184C, ZNF252P, MTMR4, KLHL28, COG3, AGGF1, SCAMP1, SNX14, OTUD6B, ZNF148, LNX2, PARD6B, FAM185A, ZNF277, ATAD2B, USP37, PPP4R2, PPP1R3D, SLC9A2, TOGARAM1, FAM199X, TMED8, PRKAR1A, SMARCD2,
KMT5B, CIPC, ZMYND11, SPPL2A, RPL30, EXOC6, TAF7, STX6, ANKIB1, RRN3, GTF2E1, SYDE2, CRNKL1, VANGL1, SETDB1, PAWR, TCFL5, BAG5, EEIG2, GFRA1, CCSER1, WDR20, OXR1, ZBTB41, SLC7A2,
PSPC1, SEMA3C, RAD54B, MOAP1, FAM120AOS, SETD3, CCDC170, DDX43, KLHL12, TASP1, HLTF, CCDC47, HACD3, RMND1, VIRMA, PLCG2, ZNF625-ZNF20, AZIN1, SMIM14, ORC5, ZNF260, ZBTB26, GRHL2, NELFCD, SLC38A1,
VCPKMT, SRSF1, ATF1, SAMD15, HNRNPLL, SRBD1, RANBP17, VSIG10, XPO1, IDE, METTL18, ZNF680, DMXL2, RNGTT, ZBTB2, NSMCE2, NUDT12, STRBP, GLRX5, ZNF816, ALKBH1, FTSJ3, MYO5C, UBFD1, ZNF24,
TSPYL1, ARL5B, SYT10, LEO1, HNRNPH2, STAG1, TDRKH, DCAF13, ZNF887P, CDYL2, ZBED8, LRRC1, WDR5B, ZBTB10, LRRC37A16P, TBC1D30, THUMPD3, ANKRD46, DCLRE1B, RPRD1A, RMDN1, FANCM, DPM1, AP1G1, ZFYVE16,
LYSET, NECAB1, GABPB1, SLC35F5, COP1, RBM27, KBTBD7, RP11-146B14.1, TMEM183A, SPICE1, IBTK, XIAP, RRM2B, GPD1L, GOLGA5, HTR1E, PARG, SF3B1, ERI2, EIF3E, DCPH1, GTF2IP4, GZF1, ARID2, C2orf15
